GO term: positive regulation of septum digestion after cytokinesis
Species: Schizosaccharomyces pombe
Database: Gene Ontology annotations
Description: Any process that activates or increases the frequency, rate or extent of the process of physically separating the septal cell wall material by enzymatic digestion, that occurs after daughter cells are separated by cytokinesis.
Identifier: GO:2001043
Parent terms: is a regulation of septum digestion after cytokinesis; is a positive regulation of cellular process
Regulates: positively regulates septum digestion after cytokinesis
Aspect: biological process
Evidence codes: EXP inferred from experiment

Genes annotated directly (2):
- gef3 (RhoGEF for Cdc42/Rho3/Rho4 (Gef3)): involved in, EXP PMID:25411334
- rho4 (Rho family GTPase Rho4): involved in, EXP PMID:25411334
